# PMC3526356-supp Jem.20121387 JEM 20121387 sm.pdf-11-ZNF323 ZSCAN31

Organism: Homo sapiens
Source: Enrichr library Rummagene transcription factors
Set type: gene sets mined from supplementary tables of open-access papers
Resource: https://rummagene.com/

Genes (50):
- CYP3A43 (cytochrome P450 family 3 subfamily A member 43)
- CYP3A5 (cytochrome P450 family 3 subfamily A member 5)
- CYP51A1 (cytochrome P450 family 51 subfamily A member 1)
- CYYR1 (cysteine and tyrosine rich 1)
- DAPK1 (death associated protein kinase 1)
- DAPP1 (dual adaptor of phosphotyrosine and 3-phosphoinositides 1)
- DCAF4 (DDB1 and CUL4 associated factor 4)
- DCAF4L1 (DDB1 and CUL4 associated factor 4 like 1)
- DCAF4L2 (DDB1 and CUL4 associated factor 4 like 2)
- DCAF5 (DDB1 and CUL4 associated factor 5)
- DCBLD2 (discoidin, CUB and LCCL domain containing 2)
- DCDC2 (doublecortin domain containing 2)
- DCTN6 (dynactin subunit 6)
- DDX17 (DEAD-box helicase 17)
- DDX20 (DEAD-box helicase 20)
- DDX21 (DExD-box helicase 21)
- DDX3X (DEAD-box helicase 3 X-linked)
- DDX46 (DEAD-box helicase 46)
- DDX5 (DEAD-box helicase 5)
- DENND1A (DENN domain containing 1A)
- DEXI (Dexi homolog)
- DGKE (diacylglycerol kinase epsilon)
- DHRSX (dehydrogenase/reductase X-linked)
- DHTKD1 (dehydrogenase E1 and transketolase domain containing 1)
- DHX33 (DEAH-box helicase 33)
- DHX57 (DExH-box helicase 57)
- DIO1 (iodothyronine deiodinase 1)
- DIO2 (iodothyronine deiodinase 2)
- DIP2B (DIP2 acetate--CoA ligase B (putative))
- DLD (dihydrolipoamide dehydrogenase)
- DLG2 (discs large MAGUK scaffold protein 2)
- DMD (dystrophin)
- DNAJB14 (DnaJ heat shock protein family (Hsp40) member B14)
- DNAJB2 (DnaJ heat shock protein family (Hsp40) member B2)
- DNAJC21 (DnaJ heat shock protein family (Hsp40) member C21)
- DNM1L (dynamin 1L)
- DOCK8 (dedicator of cytokinesis 8)
- DOK6 (docking protein 6)
- DPF3 (double PHD fingers 3)
- EXO5 (exonuclease 5)
- ZNF160 (zinc finger protein 160)
- ZNF266 (zinc finger protein 266)
- ZNF347 (zinc finger protein 347)
- ZNF451 (zinc finger protein 451)
- ZNF507 (zinc finger protein 507)
- ZNF561 (zinc finger protein 561)
- ZNF562 (zinc finger protein 562)
- ZNF665 (zinc finger protein 665)
- ZXDA (zinc finger X-linked duplicated A)
- ZXDB (zinc finger X-linked duplicated B)

Study: PMC3526356
